phosphopentomutase activity
Macaca mulatta, Gene Ontology annotations

Catalysis of the reaction: D-ribose 1-phosphate = D-ribose 5-phosphate. Also converts 2-deoxy-alpha-D-ribose 1-phosphate into 2-deoxy-D-ribose 5-phosphate.

Identifier: GO:0008973
Parent terms: is a intramolecular phosphotransferase activity
Aspect: molecular function
Evidence codes: IBA biological aspect of ancestor; IEA electronic annotation

Genes annotated directly (1):
- PGM2 (phosphoglucomutase 2): enables, IEA; IBA
